Disease: Charcot-Marie-Tooth disease axonal type 2Q
Species: Rattus norvegicus
Database: Rat Genome Database disease ontology annotations
Description: A Charcot-Marie-Tooth disease type 2 that has material basis in a heterozygous loss-of-function mutation in the DHTKD1 gene on chromosome 10p14.
Identifier: DOID:0110170
Synonyms: autosomal dominant Charcot-Marie-Tooth disease type 2Q; axonal Charcot-Marie-Tooth disease, autosomal dominant, type 2Q; Charcot-Marie-Tooth neuropathy, type 2Q; CMT2Q
Parent terms: is a Charcot-Marie-Tooth disease type 2; is a autosomal dominant disease
Evidence codes: ISO sequence orthology; ISS sequence or structural similarity

Genes annotated directly (1):
- Dhtkd1 (dehydrogenase E1 and transketolase domain containing 1): ISO from OMIM; ISO from ClinVar PMID:23141293; ISS from MouseDO
